Yersinia entomophaga: curated Gene Ontology annotations
Source: UniProt-GOA
Evidence codes: EXP inferred from experiment; IPI physical interaction

protein binding (molecular function, GO:0005515)
- yenB (Toxin subunit YenB): enables, IPI with UniProtKB:B6A882 PMID:23913273
- yenC2 (Toxin subunit YenC2): enables, IPI with UniProtKB:B6A880 PMID:23913273

extracellular region (cellular component, GO:0005576)
- yenC1 (Toxin subunit YenC1): located in, EXP PMID:21278295
- chi1 (Chitinase 1): located in, EXP PMID:21278295
- yenB: located in, EXP PMID:21278295
- chi2 (Chitinase 2): located in, EXP PMID:21278295
- yenC2: located in, EXP PMID:21278295
- yenA2 (Toxin subunit YenA2): located in, EXP PMID:21278295
- yenA1 (Toxin subunit YenA1): located in, EXP PMID:21278295
